# resistance to chemicals: decreased ((+)-artemisinin)

Organism: Saccharomyces cerevisiae S288C
Source: Saccharomyces Genome Database phenotype annotations

Genes whose perturbation gives this phenotype (1):
- NDE1 (NADH-ubiquinone reductase (H(+)-translocating) NDE1): overexpression, classical genetics PMID:16170412

Parent terms: is a resistance to chemicals: decreased
